Gene list: mmu-miR-5113
Species: Mus musculus
Database: Enrichr library miRTarBase 2017
Set type: experimentally supported targets of a microRNA
Resource: http://mirtarbase.mbc.nctu.edu.tw/

Genes (38):
Dph7 Zfp689 Prdx1 Rdh16 Ulk3 Clptm1 Rnf185 Scfd2 ZNF799 Gng2 Psmb11 Ppp1r2 Fam81a Tmem278 Slc30a7 Zng1 Nxpe2 Exoc8 Dnajc27 Rbm41 ZNF778 Ctbp2 Cdk7 Hbp1 Rmi2
Slc52a2 C16ORF91 Hmgxb4 Rigi Mylk Crkl Tfam Ccnd2 Pdzd8 Gask1b Hinfp Mrpl17 Synj2bp
